GO term: SUMO transferase activity
Species: Candida albicans SC5314
Database: Gene Ontology annotations
Description: Catalysis of the transfer of SUMO from one protein to another via the reaction X-SUMO + Y = Y-SUMO + X, where both X-SUMO and Y-SUMO are covalent linkages.
Identifier: GO:0019789
Parent terms: is a ubiquitin-like protein transferase activity
Child terms with annotated genes: SUMO conjugating enzyme activity (1); SUMO ligase activity (3)
Aspect: molecular function
Evidence codes: IBA biological aspect of ancestor

Genes annotated directly (1):
- CAALFM_C205900WA (SUMO ligase): enables, IBA

Further genes annotated to more specific terms (4):
FGR3 MMS21 SIZ1 UBC9
